Organism: Homo sapiens
Source: Enrichr library Jensen COMPARTMENTS
Set type: proteins located in a subcellular compartment
Resource: http://compartments.jensenlab.org/

Genes (263):
ABL1, ACP1, ADGRA2, AKAP17A, AKNAD1, AKT1, AP4B1, ARHGAP35, ARHGAP9, ATAD3A, BANK1, BCAR1, BCAR3, BROX, BTBD9, BTLA, CCND1, CD160, CD19, CD2, CD22, CD300A, CD300LF, CD33, CD4,
CD47, CD5, CD8A, CD99L2, CDC14A, CDH1, CDH17, CDH2, CDH5, CHMP4B, CLIC5, CNNM3, CNPY2, CNTN6, CSAD, CSF1, CSF2, CSK, CTLA4, CTNNB1, CTNND1, CTTN, DCBLD2, DLG4, DNER,
DOK1, DOK3, DOK4, DUSP11, DUSP15, DUSP18, DUSP22, DUSP23, DUSP3, EGF, EGFR, ENAH, ENTR1, EPB41, EPB41L4A, EPM2A, ERBB2, ESAM, EZR, FAS, FCGR2B, FCHSD2, FCRL5, FRMD6, FYN,
GAD2, GIT1, GMFG, GP6, GPNMB, GRB2, GRIP1, H3BPX4, HACD1, HACD2, HNRNPLL, HPGDS, HSA-MIR-489-3P, ICA1, IL18RAP, IL1RAPL1, IL1RAPL2, IL34, INPP5D, INS, INSM2, IRF5, IRS1, JAK1, JAK2,
KAZN, KDR, KIR2DL1, KIR2DL4, KIR3DL1, KLRD1, KLRK1, LAIR1, LAT, LCK, LCP2, LEP, LILRA6, LILRB1, LILRB4, LRFN4, LRFN5, LRRC4, LRRC4C, LRRTM4, LYN, MAGI1, MAGI3, MAPK8IP3, MARCHF9,
MDGA1, MDK, MGAT5B, MPIG6B, MPZL1, MRPS31, MSN, MTM1, MTMR3, MTUS1, MVB12A, MYC, NCAN, NEK3, NGF, NR0B2, NTNG1, NTNG2, NTRK3, NUCLEOLIN, OPRPN, OTOP1, PIBF1, PILRA, PLCB4,
PLCG1, PLEKHM3, PPFIA1, PPFIA2, PPFIA3, PPP1CA, PSTPIP1, PSTPIP2, PTEN, PTK2, PTK2B, PTN, PTP4A2, PTP4A3, PTPMT1, PTPN1, PTPN11, PTPN12, PTPN13, PTPN14, PTPN18, PTPN2, PTPN20, PTPN21, PTPN22,
PTPN23, PTPN3, PTPN4, PTPN5, PTPN6, PTPN7, PTPN9, PTPRA, PTPRB, PTPRC, PTPRCAP, PTPRD, PTPRE, PTPRF, PTPRG, PTPRH, PTPRJ, PTPRK, PTPRM, PTPRN, PTPRN2, PTPRO, PTPRQ, PTPRR, PTPRS,
PTPRT, PTPRU, PTPRZ1, PTS, PXN, QPRT, RDX, RESP18, RGS13, RMDN3, RTN4RL1, SBK2, SEMA4D, SGSM3, SIGLEC10, SIGLEC11, SIGLEC5, SIGLEC6, SIGLEC7, SIGLEC8, SIGLEC9, SIRPA, SIRPB1, SIT1, SKOR1,
SLAMF1, SLITRK1, SLITRK2, SLITRK4, SMCO4, SNORD104, SOX13, SRC, SRD5A1, STAC, STAT1, STAT3, STAT5A, STAT5B, STK17B, SYK, TCF4, TECTA, TICAM2, TJP1, TNC, TNS1, TP53, TPRN, TPTE,
TPTE2, TREML1, TRIP6, TYROBP, VANGL1, VAV2, VCL, VEGFA, VPS33B, VPS37A, VPS37C, XKR6, ZAP70

Gene set: Protein tyrosine phosphatase complex
